Organism: Caenorhabditis elegans
Source: WormEnrichr library Coexpression Predicted GO Biological Process 2018
Set type: genes predicted for the term from their co-expression with genes already linked to it

Genes (108):
act-2 ama-1 ani-1 apr-1 cam-1 capg-1 ccr-4 cdl-1 ced-3 ced-9 cpb-3 crml-1 cyk-4 dpy-28 dscc-1 dsh-2 efl-1 emb-5 ergo-1 gld-3 gld-4 glp-1 gon-14 gon-4 grld-1
hcp-1 hcp-6 hda-1 him-1 hmp-2 hsr-9 icp-1 ifet-1 imb-2 isw-1 jmjd-2 kin-4 lag-1 lat-1 let-711 lex-1 lin-36 lin-54 mcd-1 mcm-4 mcm-7 meg-1 meg-2 meg-4 mel-28
mep-1 mes-1 mes-4 mex-1 mex-5 mre-11 mtm-3 nasp-2 noca-1 npp-10 npp-14 npp-3 npp-7 npp-8 orc-1 par-3 patr-1 phf-10 pig-1 plk-1 pold-1 pole-1 pqe-1 prp-8 puf-5
pup-2 rcor-1 rnr-1 rsa-2 scc-1 scc-3 sftb-1 sin-3 smc-4 snrp-200 spn-4 sqv-5 srgp-1 sup-17 sur-2 tam-1 tba-1 tim-1 tlk-1 top-2 ubq-1 ubr-5 ulp-2 unc-40 unc-71
usip-1 vab-1 wee-1.3 xpo-1 zen-4 zif-1 zyg-12 zyg-9

Gene set: embryo development ending in birth or egg hatching (GO:0009792)
